Organism: Mus musculus
Source: Gene Ontology annotations
Aspect: biological process
Evidence codes: IBA biological aspect of ancestor; IDA direct assay; IEA electronic annotation; IMP mutant phenotype; ISO sequence orthology

Genes annotated directly (9):
- Paics (phosphoribosylaminoimidazole carboxylase, phosphoribosylaminoribosylaminoimidazole, succinocarboxamide synthetase): involved in, IEA; ISO PMID:27590927
- Atic (5-aminoimidazole-4-carboxamide ribonucleotide formyltransferase/IMP cyclohydrolase): involved in, IMP PMID:26144885; IEA; ISO PMID:26588576
- Gmps (guanine monophosphate synthetase): acts upstream of or within, ISO | involved in, IDA PMID:240826; IEA; IBA; ISO
- Gart (phosphoribosylglycinamide formyltransferase): involved in, IDA PMID:8299947; IEA; ISO PMID:2183217
- Ppat (phosphoribosyl pyrophosphate amidotransferase): involved in, IDA PMID:6327016
- Pfas (phosphoribosylformylglycinamidine synthase (FGAR amidotransferase)): involved in, IEA; ISO PMID:27590927
- Impdh1 (inosine monophosphate dehydrogenase 1): involved in, IMP PMID:12944494; IEA
- Adsl (adenylosuccinate lyase): involved in, IMP PMID:6480832
- Impdh2 (inosine monophosphate dehydrogenase 2): involved in, IMP PMID:12944494; IDA PMID:1671845; IEA

Further genes annotated to more specific terms (8):
Ada, Adk, Ampd1, Ampd2, Ampd3, Aprt, Hprt1, Pnp

GO term: GMP biosynthetic process
The chemical reactions and pathways resulting in the formation of GMP, guanosine monophosphate.
Identifier: GO:0006177
Synonyms: GMP anabolism; GMP biosynthesis; GMP formation; GMP synthesis
Parent terms: is a purine ribonucleotide biosynthetic process; is a purine ribonucleoside monophosphate biosynthetic process; is a GMP metabolic process
Child terms with annotated genes: GMP salvage (11)
